Organism: Homo sapiens
Source: Probes & Drugs

Targets (6):
- FFP: biochemical pActivity 4.85
- L3MBTL1 (L3MBTL histone methyl-lysine binding protein 1): biochemical pActivity 5.5
- KDM4E (lysine demethylase 4E): biochemical pActivity 4.45
- FBXO3 (F-box protein 3): biochemical pActivity 5.45
- RORC (RAR related orphan receptor C): biochemical pActivity 5.1
- PHKA2 (phosphorylase kinase regulatory subunit alpha 2): biochemical pActivity 4.8

Compound: PD246616
